# FOXJ3 (forkhead box J3)

Organism: Homo sapiens
Source: ChEA3 tissue library, adipose
Content: genes co-expressed with the factor in samples of this tissue

Co-expressed genes (300):
OGA, DDX17, RNF38, KLHL3, ATG14, EFCAB14, RNPC3, ZKSCAN8, ZNF33A, EPB41L2, CEP126, SP1, ZMAT1, DENND11, DMTF1, TARBP1, NR2C2, ABLIM1, FIGN, PER3, DPP8, DGKE, ZNF160, NKTR, EZH1,
LRRC8C, RBM26, GATAD1, TENM1, ZC3H11A, MTMR12, LRCH1, ZNF662, UACA, GHR, SENP7, ZNF224, KLF8, COL25A1, BICRAL, SESTD1, MBTD1, PLEKHH2, KLF3, SMARCA2, TRMT10B, NSD3, LUC7L2, ADGRF5, YTHDC1,
SORBS1, ARHGEF6, ARHGEF7, ITSN2, SNX1, MYO5C, POLI, RMND5A, CNTNAP3B, GPRASP1, ITGA1, TACC1, ABCA5, KLF11, PPP1R9A, KDM3B, AGO4, PNISR, KRIT1, DDHD2, PECAM1, PREX2, POGZ, OGT, ZNF704,
RCOR3, ZNF326, ZDHHC21, EIF4EBP2, CD46, MYSM1, CCNT2, ARHGAP21, AC013461.1, PIK3CB, CEP68, SH3BGRL2, SENP6, ZNF514, USP13, RIMKLB, RP11-632K20.7, RRN3P1, FBXO3, MSS51, AQP7, MASP2, SH3D19, NTRK2, N4BP2L2,
RNF180, PARM1, ZNF441, ADAM22, C2CD2, KANSL3, NR1D2, NHLRC3, GOLGA8N, PTGR3, DSG2, PCMTD1, TNRC6A, KDM3A, BCL2, YTHDC2, REV1, ANGEL2, CHRDL1, DDR2, ZMYM6, USPL1, MARF1, MOB3B, AR,
ZNF736, SHE, KMT5B, ZDHHC17, SETD7, FAM13A, PTPRB, COBLL1, HP1BP3, PIKFYVE, ARID4A, SECISBP2, ATOSA, PCYT1A, CEP57, DYNC1LI2, GOLGA6L5P, MRTFB, CCDC50, PRPF3, KAT2B, FLT1, PEX1, ZNF366, RGS22,
PALMD, ANKRD29, CEP95, NEK3, PTPN11, DNM3, ZBTB44, KDM7A, HECW2, TAPT1, CD2AP, THUMPD1, PDE6C, ASPA, MTURN, PKN2, ATXN1L, SPARCL1, RBM5, ERCC5, ESYT2, ZNF621, RBM25, LIMA1, CTNND1,
EEF2K, STARD9, SYNJ1, STAT5B, ELAPOR2, DPY19L2P1, AFDN, SV2B, PPP4R1L, PTPRM, LVRN, EOGT, DICER1, DDX42, ZBTB14, ACBD5, EPAS1, CXorf38, FZD4, SH3GLB1, PELI2, FHIP2A, ZNF84, TCF4, CEP120,
KIF16B, NCBP3, APBB2, FREM1, STX7, MFSD8, DNAAF9, LAMA3, RBBP6, CRY2, SMAD4, CACHD1, CERT1, CASP10, NR2C1, CALM1, ARHGAP29, WWP1, KANSL1L, SHROOM4, ZMYND11, SRSF11, CEP112, CSDE1, ALG13,
TMC7, PCMTD2, SCN11A, MARK1, SUN1, SF3B1, FYRD1, PRKCH, LPGAT1, HPS4, SLC25A27, EIF4E3, FNBP4, DOCK9, TENT4A, DSC2, CCDC191, ARHGAP19, HBP1, SKAP2, ERG, SERINC3, SIK2, ZNF700, CPED1,
USP4, ELK4, WSB1, ADAT2, ZNF677, TFDP2, PAFAH1B1, ITSN1, PPM1A, FPGT-TNNI3K, DMAC2L, SASH1, TENT2, TEAD1, ZNF75D, WAC, RBMS2, PHF10, MFSD6, RELCH, ARPP19, CDS2, GPATCH8, CCDC85A, YPEL2,
NPHP3, ENOSF1, KLHL24, ZNF655, SLC60A1, MAGI1, GABRE, MTUS1, LIMCH1, ZNF24, PRP4K, KLHDC1, COG1, ZFP14, H2AZ2, AKAP11, ZNF789, ETV3, F8, AGTPBP1, SLK, CCDC186, EXOC6B, KDR, GGNBP2
